Organism: Homo sapiens
Source: Gene Ontology annotations
Aspect: biological process
Evidence codes: IDA direct assay

Genes annotated directly (2):
- HHEX (hematopoietically expressed homeobox): involved in, IDA PMID:18755198
- ABL1 (ABL proto-oncogene 1, non-receptor tyrosine kinase): involved in, IDA PMID:9558345

Further genes annotated to more specific terms (16):
- BLM (BLM RecQ like helicase)
- DNA2 (DNA replication helicase/nuclease 2)
- ERCC3 (ERCC excision repair 3, TFIIH core complex helicase subunit)
- HMGB1 (high mobility group box 1)
- HMGB2 (high mobility group box 2)
- HMGB3 (high mobility group box 3)
- HNRNPA2B1 (heterogeneous nuclear ribonucleoprotein A2/B1)
- MTERF1 (mitochondrial transcription termination factor 1)
- TDRD3 (tudor domain containing 3)
- TOP1 (DNA topoisomerase I)
- TOP1MT (DNA topoisomerase I mitochondrial)
- TOP2A (DNA topoisomerase II alpha)
- TOP2B (DNA topoisomerase II beta)
- TOP3A (DNA topoisomerase III alpha)
- TOP3B (DNA topoisomerase III beta)
- WRN (WRN RecQ like helicase)

GO term: DNA conformation change
A cellular process that results in a change in the spatial configuration of a DNA molecule. A conformation change can bend DNA, or alter the, twist, writhe, or linking number of a DNA molecule.
Identifier: GO:0071103
Synonyms: DNA conformation modification
Parent terms: is a chromosome organization
Child terms with annotated genes: DNA topological change (10); DNA geometric change (8)
